Compound: LUTETIUM LU 177 DOTATATE
Species: Homo sapiens
Database: DGIdb

Targets (5):
- SSTR2 (somatostatin receptor 2): PharmGKB
- SSTR4 (somatostatin receptor 4): PharmGKB, TTD
- SSTR5 (somatostatin receptor 5): PharmGKB
- SSTR1 (somatostatin receptor 1): PharmGKB, TTD
- SSTR3 (somatostatin receptor 3): PharmGKB
